GGCT
Homo sapiens, miEAA, miRTarBase mature

microRNAs (4):
hsa-let-7b-5p, hsa-miR-125a-5p, hsa-miR-30a-5p, hsa-miR-340-3p
